bisindolylmaleimide IV
Homo sapiens, Probes & Drugs

Targets (29):
- ABL1 (ABL proto-oncogene 1, non-receptor tyrosine kinase): biochemical pActivity 4.7
- ABL2 (ABL proto-oncogene 2, non-receptor tyrosine kinase): biochemical pActivity 4.7
- CAMK2D (calcium/calmodulin dependent protein kinase II delta): biochemical pActivity 5.92
- CCNB1 (cyclin B1): biochemical pActivity 4.75
- CCNB2 (cyclin B2): biochemical pActivity 4.75
- CCNB3 (cyclin B3): biochemical pActivity 4.75
- CCND1 (cyclin D1): biochemical pActivity 5.24
- CCNE1 (cyclin E1): biochemical pActivity 4.93
- CCNE2 (cyclin E2): biochemical pActivity 4.93
- CDK1 (cyclin dependent kinase 1): biochemical pActivity 4.75
- CDK2 (cyclin dependent kinase 2): biochemical pActivity 4.93
- CDK4 (cyclin dependent kinase 4): biochemical pActivity 5.24
- PHKA1 (phosphorylase kinase regulatory subunit alpha 1): biochemical pActivity 5.49
- PIM1 (Pim-1 proto-oncogene, serine/threonine kinase): biochemical pActivity 7.57
- PRKACA (protein kinase cAMP-activated catalytic subunit alpha): biochemical pActivity 5.7
- PRKACB (protein kinase cAMP-activated catalytic subunit beta): biochemical pActivity 5.7
- PRKACG (protein kinase cAMP-activated catalytic subunit gamma): biochemical pActivity 5.7
- PRKCA (protein kinase C alpha): biochemical pActivity 6.63
- PRKCB (protein kinase C beta): inhibitor; biochemical pActivity 6.67
- PRKCD (protein kinase C delta): biochemical pActivity 6.63
- PRKCE (protein kinase C epsilon): biochemical pActivity 6.63
- PRKCG (protein kinase C gamma): biochemical pActivity 6.63
- PRKCH (protein kinase C eta): biochemical pActivity 6.63
- PRKCI (protein kinase C iota): biochemical pActivity 6.72
- PRKCQ (protein kinase C theta): biochemical pActivity 6.63
- PRKCZ (protein kinase C zeta): biochemical pActivity 6.63
- PRKD1 (protein kinase D1): biochemical pActivity 6.72
- PRKD3 (protein kinase D3): biochemical pActivity 6.72
- SIRT2 (sirtuin 2): biochemical pActivity 5.33
